microRNA set: protein tetramerization (GO:0051262)
Species: Mus musculus
Database: miEAA, GO Annotations indirect mature

microRNAs (63):
mmu-let-7b-5p, mmu-miR-106a-5p, mmu-miR-1187, mmu-miR-1198-5p, mmu-miR-122-5p, mmu-miR-129-1-3p, mmu-miR-129-2-3p, mmu-miR-129-5p, mmu-miR-135a-5p, mmu-miR-149-5p, mmu-miR-150-5p, mmu-miR-15a-5p, mmu-miR-16-5p, mmu-miR-17-5p, mmu-miR-1896, mmu-miR-1897-5p, mmu-miR-1971, mmu-miR-1981-5p, mmu-miR-199a-3p, mmu-miR-1b-5p, mmu-miR-200b-3p, mmu-miR-20a-5p, mmu-miR-21a-3p, mmu-miR-223-3p, mmu-miR-24-3p,
mmu-miR-26a-5p, mmu-miR-297a-5p, mmu-miR-3064-5p, mmu-miR-3083-5p, mmu-miR-3085-3p, mmu-miR-3094-5p, mmu-miR-30e-5p, mmu-miR-3105-5p, mmu-miR-3110-5p, mmu-miR-324-3p, mmu-miR-329-3p, mmu-miR-340-5p, mmu-miR-3473b, mmu-miR-34b-5p, mmu-miR-362-3p, mmu-miR-425-5p, mmu-miR-466a-5p, mmu-miR-466d-5p, mmu-miR-466e-5p, mmu-miR-466f-3p, mmu-miR-466i-3p, mmu-miR-466i-5p, mmu-miR-466k, mmu-miR-466l-5p, mmu-miR-466p-5p,
mmu-miR-467f, mmu-miR-5101, mmu-miR-511-3p, mmu-miR-5125, mmu-miR-5127, mmu-miR-541-5p, mmu-miR-590-3p, mmu-miR-686, mmu-miR-7a-1-3p, mmu-miR-7a-2-3p, mmu-miR-7b-5p, mmu-miR-876-5p, mmu-miR-9-5p
